Organism: Mus musculus
Source: Mouse Genome Informatics, Mammalian Phenotype annotations of single-gene genotypes

Genes whose perturbation gives this phenotype (6):
- C3 (complement component 3): C3<tm1Crr>/C3<tm1Crr> PMID:16936276
- Rtca (RNA 3'-terminal phosphate cyclase): Rtca<tm1a(EUCOMM)Hmgu>/Rtca<tm1a(EUCOMM)Hmgu> PMID:25961792
- Nos2 (nitric oxide synthase 2, inducible): Nos2<tm1Lau>/Nos2<tm1Lau> PMID:15520837
- Ptprs (protein tyrosine phosphatase receptor type S): Ptprs<tm1Mtr>/Ptprs<tm1Mtr> PMID:12932447
- Rtn4r (reticulon 4 receptor): Rtn4r<tm1Stmr>/Rtn4r<tm1Stmr> PMID:15504325
- Rtn4 (reticulon 4): Rtn4<Gt(OST45048)Lex>/Rtn4<Gt(OST45048)Lex> PMID:12718854; Rtn4<tm1Schw>/Rtn4<tm1Schw> PMID:12718855

Phenotype: enhanced central nervous system regeneration
increase in the renewal, repair, and/or regrowth of central nervous system tissue following injury or disease
Identifier: MP:0030013
Synonyms: enhanced CNS regeneration; improved central nervous system regeneration; improved CNS regeneration; increased central nervous system regeneration; increased CNS regeneration
Parent terms: is a abnormal central nervous system regeneration
